ubiquitin-protein transferase activity
Homo sapiens, Harmonizome dataset GO Molecular Function Annotations 2025

Catalysis of the transfer of ubiquitin from one protein to another via the reaction X-Ub + Y --> Y-Ub + X, where both X-Ub and Y-Ub are covalent linkages. (Gene Ontology, GO_0004842)

Link: http://amigo.geneontology.org/amigo/term/GO:0004842
Set type: molecular function
Association: gene-molecular function associations from curated gene annotations
Measurement: association by literature curation

Genes (410):
AKTIP, AMFR, ANAPC11, ANAPC4, ANKIB1, AREL1, ARIH1, ARIH2, ARK2C, ARK2N, ASB1, ASB12, ASB2, ASB4, BARD1, BCOR, BFAR, BIRC2, BIRC3, BIRC6, BIRC7, BRCA1, BSPRY, C10orf90, C6orf89,
CARD16, CBL, CBLL1, CBLL2, CCAR1, CDC23, CDC34, CDC42, CHFR, CNOT4, CUL2, CUL3, CUL4A, CUL5, CUL9, DCST1, DDB2, DTL, DTX1, DTX2, DTX3, DTX3L, DTX4, DZIP3, ERCC8,
FANCL, FBXL14, FBXL22, FBXL3, FBXL5, FBXL6, FBXO10, FBXO11, FBXO17, FBXO2, FBXO21, FBXO22, FBXO24, FBXO25, FBXO27, FBXO3, FBXO4, FBXO44, FBXO6, FBXO7, FBXO9, FBXW2, FBXW8, GID4, HACE1,
HECTD1, HECTD2, HECTD3, HECW1, HECW2, HERC2, HERC3, HERC4, HERC5, HERC6, HLTF, HUWE1, IRF2BP1, IRF2BPL, ITCH, KCMF1, KCTD10, KCTD13, KLHL13, KLHL20, KLHL21, KLHL42, KLHL9, LMO7, LNX1,
LNX2, LOC122513141, LRSAM1, LTN1, MAEA, MAGEL2, MALT1, MARCHF1, MARCHF11, MARCHF2, MARCHF3, MARCHF4, MARCHF5, MARCHF6, MARCHF7, MARCHF8, MARCHF9, MDM2, MDM4, MEFV, MEX3C, MGRN1, MIB1, MIB2, MKRN1,
MKRN2, MKRN3, MMAB, MMACHC, MSL2, MUL1, MYCBP2, MYLIP, NCCRP1, NEDD4, NEDD4L, NEURL1, NEURL1B, NEURL2, NEURL3, NEURL4, NFX1, NHLRC1, NHLRC3, NSMCE1, NT5C2, OBI1, PDZRN3, PELI1, PELI2,
PELI3, PEX10, PEX12, PEX2, PJA1, PJA2, PPIL2, PPP1R11, PRKN, PRPF19, RAG1, RBBP6, RBCK1, RBX1, RC3H1, RC3H2, RCHY1, RFFL, RFPL1, RFPL2, RFPL3, RFPL4A, RFPL4AL1, RFPL4B, RFWD3,
RING1, RLIM, RMND5A, RMND5B, RNF10, RNF103, RNF11, RNF111, RNF112, RNF113A, RNF114, RNF115, RNF121, RNF122, RNF123, RNF125, RNF126, RNF128, RNF13, RNF130, RNF133, RNF135, RNF138, RNF139, RNF14,
RNF141, RNF144A, RNF144B, RNF145, RNF146, RNF148, RNF149, RNF150, RNF152, RNF157, RNF166, RNF167, RNF168, RNF169, RNF175, RNF180, RNF181, RNF182, RNF183, RNF185, RNF186, RNF187, RNF19A, RNF19B, RNF2,
RNF20, RNF208, RNF212B, RNF213, RNF214, RNF215, RNF216, RNF217, RNF220, RNF223, RNF225, RNF227, RNF228, RNF25, RNF26, RNF31, RNF34, RNF38, RNF39, RNF4, RNF40, RNF41, RNF43, RNF44, RNF5,
RNF6, RNF7, RNF8, RNFT1, RNFT2, RPGR, RSPRY1, SH3RF1, SH3RF2, SH3RF3, SHARPIN, SHPRH, SIAH1, SIAH2, SIAH3, SMURF1, SMURF2, STUB1, SYVN1, TAF1, TANK, TMEM129, TNFAIP1, TNFAIP3, TOPORS,
TRAF3, TRAF3IP2, TRAF5, TRAF6, TRAF7, TRAIP, TRIM10, TRIM11, TRIM13, TRIM14, TRIM15, TRIM17, TRIM2, TRIM21, TRIM22, TRIM23, TRIM24, TRIM25, TRIM26, TRIM27, TRIM28, TRIM3, TRIM31, TRIM32, TRIM33,
TRIM35, TRIM36, TRIM37, TRIM38, TRIM39, TRIM4, TRIM40, TRIM41, TRIM43, TRIM43B, TRIM44, TRIM45, TRIM47, TRIM48, TRIM49, TRIM49B, TRIM49C, TRIM49D2, TRIM5, TRIM50, TRIM51, TRIM51G, TRIM52, TRIM54, TRIM55,
TRIM56, TRIM58, TRIM59, TRIM6-TRIM34, TRIM60, TRIM61, TRIM62, TRIM63, TRIM64, TRIM64B, TRIM64C, TRIM65, TRIM68, TRIM69, TRIM7, TRIM71, TRIM72, TRIM73, TRIM74, TRIM75, TRIM77, TRIM8, TRIM9, TRIML1, TRIML2,
TRIP12, TTC3, UBA7, UBE2A, UBE2B, UBE2C, UBE2D1, UBE2D2, UBE2D3, UBE2D4, UBE2E1, UBE2E2, UBE2E3, UBE2G1, UBE2G2, UBE2H, UBE2J1, UBE2J2, UBE2K, UBE2L3, UBE2L5, UBE2L6, UBE2M, UBE2N, UBE2NL,
UBE2O, UBE2Q1, UBE2Q2, UBE2QL1, UBE2R2, UBE2S, UBE2T, UBE2U, UBE2W, UBE2Z, UBE3A, UBE3B, UBE3C, UBE3D, UBR1, UBR2, UBR3, UBR4, UBR5, UHRF1, UHRF2, VHL, VPS11, VPS18, WDR24,
WWP1, WWP2, XIAP, ZFP91, ZNF598, ZNF738, ZNRF1, ZNRF2, ZNRF3, ZNRF4
